# nervous system development

Organism: Mus musculus
Source: Gene Ontology annotations
Aspect: biological process
Further genes annotated only to more specific terms: 1973
Evidence codes: IBA biological aspect of ancestor; IDA direct assay; IEA electronic annotation; IEP expression pattern; IGI genetic interaction; IMP mutant phenotype; ISO sequence orthology; ISS sequence or structural similarity; NAS non-traceable author statement; TAS traceable author statement

The process whose specific outcome is the progression of nervous tissue over time, from its formation to its mature state.

Genes annotated directly (111):
- 2510009E07Rik (RIKEN cDNA 2510009E07 gene): involved in, ISS; IBA
- Actl6a (actin-like 6A): involved in, IMP PMID:17640523; IBA
- Actl6b (actin-like 6B): involved in, IMP PMID:17640523; IMP PMID:17920018; IBA; IEA
- Adgrv1 (adhesion G protein-coupled receptor V1): involved in, NAS PMID:11606593
- Adnp2 (ADNP homeobox 2): involved in, IEP PMID:18179478
- Agrn (agrin): involved in, IBA; IEA
- Ankrd11 (ankyrin repeat domain 11): acts upstream of or within, IMP PMID:25556659
- Apob (apolipoprotein B): acts upstream of or within, IMP PMID:7878058; IMP PMID:8921909; IMP PMID:9502790
- Ascl1 (achaete-scute family bHLH transcription factor 1): involved in, IDA PMID:24243019; ISO; IEA
- Bax (BCL2-associated X protein): acts upstream of or within, IMP PMID:12810599
- Bmpr1a (bone morphogenetic protein receptor, type 1A): acts upstream of or within, IMP PMID:17359964
- Borcs5 (BLOC-1 related complex subunit 5): acts upstream of or within, IMP PMID:32553155
- Brinp2 (bone morphogenic protein/retinoic acid inducible neural-specific 2): acts upstream of or within, IMP PMID:27826231 | involved in, IEA
- Brinp3 (bone morphogenetic protein/retinoic acid inducible neural specific 3): acts upstream of or within, IMP PMID:27826231 | involved in, IEA
- Cables1 (CDK5 and Abl enzyme substrate 1): acts upstream of or within, IMP PMID:10896159 | involved in, IBA
- Caprin1 (cell cycle associated protein 1): acts upstream of or within, IMP PMID:20861386
- Ccdc39 (coiled-coil domain containing 39): acts upstream of or within, IMP PMID:34992132
- Cln8 (CLN8 transmembrane ER and ERGIC protein): involved in, ISS; IBA; IEA; ISO
- Ctf1 (cardiotrophin 1): involved in, IBA; ISO; IEA
- Cxcr4 (C-X-C motif chemokine receptor 4): involved in, TAS PMID:9634238
- Dab1 (disabled 1): involved in, NAS PMID:9009273
- Dll1 (delta like canonical Notch ligand 1): involved in, NAS PMID:10473134
- Dll3 (delta like canonical Notch ligand 3): involved in, NAS PMID:9272948
- Dok4 (docking protein 4): acts upstream of or within, IDA PMID:11470823
- Dpf1 (double PHD fingers 1): involved in, IMP PMID:17640523; IBA; ISO
- Dpf3 (double PHD fingers 3): involved in, IMP PMID:17640523
- Dph5 (diphthamide biosynthesis 5): acts upstream of or within, IMP PMID:35482014
- Dpysl3 (dihydropyrimidinase-like 3): acts upstream of or within, IDA PMID:12687705
- Drgx (dorsal root ganglia homeobox): acts upstream of or within, IMP PMID:11498051
- Epm2a (epilepsy, progressive myoclonic epilepsy, type 2 gene alpha): acts upstream of or within, IMP PMID:12019206
- Erbb2 (erb-b2 receptor tyrosine kinase 2): acts upstream of or within, IMP (results in development of peripheral nervous system) PMID:15496447; IMP (results in development of sympathetic ganglion) PMID:15496447
- Erbb4 (erb-b2 receptor tyrosine kinase 4): acts upstream of or within, IMP PMID:7477376
- Ess2 (ess-2 splicing factor): involved in, IEP PMID:9499415
- Fbxl17 (F-box and leucine-rich repeat protein 17): involved in, ISS
- Fos (Fos proto-oncogene, AP-1 transcription factor subunit): acts upstream of or within, IMP PMID:11925568
- Gabrb3 (GABRB3, gamma-aminobutyric acid type A receptor subunit beta 3): acts upstream of or within, IMP PMID:9763493
- Gal (galanin and GMAP prepropeptide): acts upstream of or within, IMP PMID:12533601
- Gata3 (GATA binding protein 3): acts upstream of or within, IMP PMID:7550312
- Gdnf (glial cell line derived neurotrophic factor): acts upstream of or within, IMP PMID:8657308 | involved in, IEA
- Gfra1 (glial cell line derived neurotrophic factor family receptor alpha 1): acts upstream of or within, IMP (results in development of autonomic ganglion) PMID:11069590 | involved in, IBA
- Gfra2 (glial cell line derived neurotrophic factor family receptor alpha 2): acts upstream of or within, IMP (results in development of parasympathetic nerve) PMID:11069590; IMP (results in development of lacrimal gland) PMID:11069590 | involved in, IBA
- Gfra3 (glial cell line derived neurotrophic factor family receptor alpha 3): involved in, IBA; IEA
- Glrb (glycine receptor, beta subunit): involved in, IEA; ISO; ISS PMID:8717357
- Hdac5 (histone deacetylase 5): involved in, TAS PMID:12711221
- Hdac7 (histone deacetylase 7): involved in, TAS PMID:12711221
- Hdac9 (histone deacetylase 9): involved in, TAS PMID:12711221
- Hes6 (hairy and enhancer of split 6): acts upstream of or within, IMP PMID:10851137
- Hoxa1 (homeobox A1): acts upstream of or within, IMP (results in development of glossopharyngeal ganglion) PMID:15367676; IMP (results in development of vagus ganglion) PMID:15367676
- Hsd17b7 (hydroxysteroid (17-beta) dehydrogenase 7): acts upstream of or within, IMP PMID:21515572
- Ift88 (intraflagellar transport 88): acts upstream of or within, IMP PMID:19036983
- Igf1 (insulin-like growth factor 1): acts upstream of or within, IMP PMID:12574418
- Iglon5 (IgLON family member 5): acts upstream of or within, IMP PMID:38657185
- Intu (inturned planar cell polarity protein): involved in, IMP PMID:20067783; IBA
- Kat2a (K(lysine) acetyltransferase 2A): acts upstream of or within, IMP PMID:17325035
- Kctd11 (potassium channel tetramerisation domain containing 11): acts upstream of or within, IDA PMID:12186855
- Lhx2 (LIM homeobox protein 2): acts upstream of or within, IMP PMID:9247336
- Lmtk2 (lemur tyrosine kinase 2): acts upstream of or within, ISO PMID:15005709
- Lypd6 (LY6/PLAUR domain containing 6): acts upstream of or within, IDA (occurs in visual cortex) PMID:32467358
- Map1s (microtubule-associated protein 1S): involved in, IEP PMID:16297881; IEA
- Mbnl1 (muscleblind like splicing regulator 1): involved in, IEP PMID:12915312
- Mtss1 (MTSS I-BAR domain containing 1): involved in, NAS PMID:12482861
- Myt1l (myelin transcription factor 1-like): involved in, IDA PMID:24243019; IDA PMID:28379941
- Nbl1 (NBL1, DAN family BMP antagonist): involved in, IMP PMID:9660951
- Nes (nestin): acts upstream of or within, IDA PMID:12687705
- Nkx2-2 (NK2 homeobox 2): acts upstream of or within, IDA PMID:14573534
- Nlgn1 (neuroligin 1): involved in, IDA PMID:10892652; IMP PMID:28841651; ISO
- Nodal (nodal growth differentiation factor): acts upstream of or within, IMP PMID:11311163
- Nr2f1 (nuclear receptor subfamily 2, group F, member 1): involved in, IBA; ISO
- Nr4a2 (nuclear receptor subfamily 4, group A, member 2): acts upstream of or within, IMP PMID:11749040; IMP PMID:9092472
- Nrg1 (neuregulin 1): acts upstream of or within, IMP PMID:8643489 | involved in, IEA
- Nrsn1 (neurensin 1): involved in, IEP PMID:12445626; IBA
- Ntrk1 (neurotrophic tyrosine kinase, receptor, type 1): acts upstream of or within, IDA PMID:12810599
- Numb (NUMB endocytic adaptor protein): acts upstream of or within, IMP PMID:10841580; IMP PMID:14687546
- Numbl (numb-like): acts upstream of or within, IMP PMID:14687546
- Olig2 (oligodendrocyte transcription factor 2): acts upstream of or within, IDA PMID:14573534
- Pax6 (paired box 6): involved in, IMP (occurs in embryonic stem cell) PMID:24802670; IEA; ISO
- Pcsk2 (proprotein convertase subtilisin/kexin type 2): involved in, IEP PMID:16893422
- Pex2 (peroxisomal biogenesis factor 2): acts upstream of or within, IMP PMID:12746876
- Phf10 (PHD finger protein 10): involved in, IMP PMID:17640523
- Plppr1 (phospholipid phosphatase related 1): involved in, ISS; ISO
- Plxna4 (plexin A4): acts upstream of or within, IGI with Sema3a PMID:12591607
- Pofut1 (protein O-fucosyltransferase 1): acts upstream of or within, IMP PMID:12697902
- Pou3f2 (POU domain, class 3, transcription factor 2): involved in, IDA PMID:24243019
- Pou4f1 (POU domain, class 4, transcription factor 1): acts upstream of or within, IDA PMID:12810599
- Ppt1 (palmitoyl-protein thioesterase 1): involved in, ISS; IBA; ISO
- Ptprf (protein tyrosine phosphatase receptor type F): involved in, IBA; ISO; IEA
- Pura (purine rich element binding protein A): acts upstream of or within, IMP PMID:12972605
- Rab23 (RAB23, member RAS oncogene family): acts upstream of or within, IMP PMID:11449277
- Rbfox1 (RNA binding protein, fox-1 homolog (C. elegans) 1): involved in, IEA; IBA
- Rbfox2 (RNA binding protein, fox-1 homolog (C. elegans) 2): involved in, IEA; IBA
- Rbfox3 (RNA binding protein, fox-1 homolog (C. elegans) 3): involved in, IEA; IBA
- Rbm45 (RNA binding motif protein 45): involved in, ISS
- Ret (ret proto-oncogene): acts upstream of or within, IMP (results in development of autonomic ganglion) PMID:11069590 | involved in, IEA
- Rtn4 (reticulon 4): acts upstream of or within, IDA PMID:12225863
- Scn2a (sodium channel, voltage-gated, type II, alpha): acts upstream of or within, IMP PMID:10827969
- Sema3a (sema domain, immunoglobulin domain (Ig), short basic domain, secreted, (semaphorin) 3A): acts upstream of or within, IGI with Plxna4 PMID:12591607
- Slc1a2 (solute carrier family 1 (glial high affinity glutamate transporter), member 2): acts upstream of or within, IMP PMID:9180080
- Slitrk1 (SLIT and NTRK-like family, member 1): acts upstream of or within, IMP PMID:18794888
- Smarca4 (SWI/SNF related, matrix associated, actin dependent regulator of chromatin, subfamily a, member 4): involved in, IMP PMID:17640523
- Sox11 (SRY (sex determining region Y)-box 11): involved in, IMP PMID:20596238
- Sox4 (SRY (sex determining region Y)-box 4): involved in, IMP PMID:20596238
- Srrm4 (serine/arginine repetitive matrix 4): involved in, IMP PMID:19737518; IMP PMID:25838543
- Tead2 (TEA domain family member 2): involved in, IGI with Sox4 PMID:20596238
- Tfap2a (transcription factor AP-2, alpha): involved in, IEP PMID:7555706; IBA
- Tpp1 (tripeptidyl peptidase I): involved in, IEA; ISO; ISS PMID:14609438
- Tsc1 (TSC complex subunit 1): acts upstream of or within, IMP PMID:17522300
- Vax1 (ventral anterior homeobox 1): acts upstream of or within, IMP (results in development of cerebral cortex) PMID:15280216
- Vps13a (vacuolar protein sorting 13A): acts upstream of or within, IMP PMID:15686477; IMP PMID:37714309
- Wdpcp (WD repeat containing planar cell polarity effector): acts upstream of or within, IMP PMID:24302887 | involved in, IBA
- Zc4h2 (zinc finger, C4H2 domain containing): involved in, ISS; IBA; IEA; ISO
- Zic2 (zinc finger protein of the cerebellum 2): acts upstream of or within, IMP PMID:10677508

Genes annotated directly: involved in, IEA (43):
Ptprs Tbc1d23 Ngf Nlgn4l Efnb3 Rgs9 Lrp8 Aplp1 Gap43 Mag Lrp4 Nrtn Scn11a Cd9 Nrg3 Map1b Ncam1 Neurod2 Neurod4 Neurod6 Il1rapl2 Nrn1l Nkx2-6 Neurod1 Ntf5
Nrg2 Llgl1 Ankle2 Hoxb3 Artn Scn3b Pafah1b1 Pmp22 Nr2e1 Erbb3 Vldlr Dner Ift122 Prop1 Ndp Otog Gng8 Scn2b

Genes annotated directly: involved in, ISO (17):
Chrna3, Cntf, Efnb1, Fgf18, Fnbp1, Fut9, Grik1, Grip1, Kalrn, Mbd5, Nav2, Prps1, Prps1l3, Sh2b2, Thbs4, Vegfa, Zmynd8

Genes annotated directly: involved in, ISO; IEA (8):
- Alk (anaplastic lymphoma kinase)
- Amigo3 (adhesion molecule with Ig like domain 3)
- Avil (advillin)
- Barhl2 (BarH like homeobox 2)
- Bdnf (brain derived neurotrophic factor)
- Disc1 (disrupted in schizophrenia 1)
- Ntf3 (neurotrophin 3)
- Sigmar1 (sigma non-opioid intracellular receptor 1)

Genes annotated directly: involved in, IBA (70):
Acvr1b, Acvr1c, Apc, Apc2, Arhgap4, Axl, Boc, Cdon, Cntnap1, Cntnap2, Cntnap3, Cntnap4, Cntnap5a, Cntnap5b, Cntnap5c, Cspg4, Cspg4b, Ctf2, Dlg1, Dlg2, Dlg3, Dlg4, Egflam, Fn1, Gfra4,
Gfral, Igf2bp1, Igf2bp2, Igf2bp3, Kctd12, Kctd16, Kctd8, Lama4, Ldb1, Ldb2, Lrp5, Lrp6, Mamdc4, Mdga1, Mdga2, Mertk, Mst1r, Nav1, Nav3, Nova1, Nr2f2, Nr2f6, Nrsn2, Nrxn1, Nrxn2,
Nrxn3, Pax2, Pax3, Pax5, Pax7, Pax8, Ptprd, Rxra, Rxrb, Rxrg, Srgap1, Srgap2, Srgap3, Tfap2b, Tgfbr1, Tgfbr2, Tnr, Tyro3, Usp20, Usp33

Genes annotated directly: involved in, ISS; IEA; ISO (4):
- Vps13b (vacuolar protein sorting 13B)
- Mark4 (MAP/microtubule affinity regulating kinase 4)
- Cntn4 (contactin 4)
- Utp11 (UTP11 small subunit processome component)

Genes annotated directly: involved in, IEA; ISO (8):
- Atxn10 (ataxin 10)
- Cer1 (cerberus 1, DAN family BMP antagonist)
- Ep400 (E1A binding protein p400)
- Irf2bpl (interferon regulatory factor 2 binding protein-like)
- Mylip (myosin regulatory light chain interacting protein)
- Ndufv2 (NADH:ubiquinone oxidoreductase core subunit V2)
- Nrn1 (neuritin 1)
- Sdha (succinate dehydrogenase complex, subunit A, flavoprotein (Fp))

Identifier: GO:0007399
Parent terms: is a system development; is a animal gross anatomical part developmental process
Child terms with annotated genes: ensheathment of neurons (157); synapse assembly (127); central nervous system development (1055); peripheral nervous system development (81); notochord formation (5); prechordal plate formation (1); nerve development (105); neural tube development (197); neurogenesis (1568); determination of left/right asymmetry in nervous system (2); autonomic nervous system development (51); branching morphogenesis of a nerve (6); synapse maturation (22); ganglion development (17)
